FOXD4L1 (Homo sapiens): relations recorded in curated interaction databases

FOXD4L1 interacts with ABI2 (IntAct/BioGRID) [PMID 32296183]; BAG3 (IntAct/BioGRID) [PMID 32296183]; BOLL (IntAct/BioGRID) [PMID 32296183]; CARD9 (IntAct/BioGRID) [PMID 32296183]; CCDC57 (IntAct/BioGRID) [PMID 32296183]; CT45A2 (BioGRID) [PMID 33961781]; CYSRT1 (IntAct/BioGRID) [PMID 32296183]; DAZAP2 (IntAct) [PMID 32296183]; EXOSC8 (IntAct/BioGRID) [PMID 32296183]; FOXD4 (IntAct/BioGRID) [PMID 25609649, 28514442, 33961781]; GPRASP2 (IntAct/BioGRID) [PMID 32296183]; HGS (IntAct/BioGRID) [PMID 32296183]; HMG20A (IntAct/BioGRID) [PMID 32296183]; HNRNPK (IntAct/BioGRID) [PMID 32296183]; KRT34 (IntAct/BioGRID) [PMID 32296183]; KRTAP12-2 (IntAct/BioGRID) [PMID 32296183]; KRTAP6-2 (IntAct/BioGRID) [PMID 32296183]; KRTAP6-3 (BioGRID) [PMID 32296183]; MAPRE3 (IntAct/BioGRID) [PMID 32296183]; MDFI (IntAct/BioGRID) [PMID 32296183]; PNMA1 (IntAct/BioGRID) [PMID 32296183]; PPP2R2D (BioGRID) [PMID 33961781]; PRDM6 (IntAct/BioGRID) [PMID 32296183]; PSME3 (IntAct/BioGRID) [PMID 32296183]; RBPMS2 (IntAct/BioGRID) [PMID 32296183].
FOXD4L1 interacts with TRIP6 (IntAct/BioGRID) [PMID 32296183]; WWOX (IntAct/BioGRID) [PMID 32296183]; ZBTB9 (BioGRID) [PMID 33961781].